Organism: Drosophila melanogaster
Source: Alliance of Genome Resources curated wild-type expression

Genes expressed here (49):
- ac (achaete): (embryonic stage 12, RNA in situ); (embryonic stage 11, RNA in situ)
- amos (absent MD neurons and olfactory sensilla): (embryonic stage 12, RNA in situ); (embryonic stage 11, RNA in situ)
- ase (asense): (embryonic stage 12, RNA in situ); (embryonic stage 11, RNA in situ)
- ato (atonal): (embryonic stage 12, RNA in situ); (embryonic stage 11, RNA in situ)
- B-H1 (BarH1): (embryonic stage 12, RNA in situ); (embryonic stage 11, RNA in situ)
- Cap-D2 (CAP-D2 condensin subunit): (embryonic stage 11, RNA in situ); (embryonic stage 12, RNA in situ)
- cato (cousin of atonal): (embryonic stage 12, RNA in situ); (embryonic stage 11, RNA in situ)
- CG12374 (uncharacterized protein): (embryonic stage 11, RNA in situ); (embryonic stage 12, RNA in situ)
- CG13653 (uncharacterized protein): (embryonic stage 11, RNA in situ); (embryonic stage 12, RNA in situ)
- CG14253 (uncharacterized protein): (embryonic stage 11, RNA in situ); (embryonic stage 12, RNA in situ)
- CG17544 (uncharacterized protein): (embryonic stage 12, RNA in situ); (embryonic stage 11, RNA in situ)
- CG45105 (uncharacterized protein): (embryonic stage 12, RNA in situ); (embryonic stage 11, RNA in situ)
- CG5196 (uncharacterized protein): (embryonic stage 12, RNA in situ); (embryonic stage 11, RNA in situ)
- CG5359 (uncharacterized protein): (embryonic stage 11, RNA in situ); (embryonic stage 12, RNA in situ)
- CG9135 (uncharacterized protein): (embryonic stage 12, RNA in situ); (embryonic stage 11, RNA in situ)
- Cp110 (Centriolar coiled coil protein 110kDa): (embryonic stage 11, RNA in situ); (embryonic stage 12, RNA in situ)
- cpo (couch potato): (embryonic stage 11, RNA in situ); (embryonic stage 12, RNA in situ)
- CycA (Cyclin A): (embryonic stage 12, RNA in situ); (embryonic stage 11, RNA in situ)
- CycB3 (Cyclin B3): (embryonic stage 11, RNA in situ); (embryonic stage 12, RNA in situ)
- dpa (disc proliferation abnormal): (embryonic stage 12, RNA in situ); (embryonic stage 11, RNA in situ)
- dve (defective proventriculus): (embryonic stage 12, RNA in situ); (embryonic stage 11, RNA in situ)
- His2Av (Histone H2A variant): (embryonic stage 12, RNA in situ); (embryonic stage 11, RNA in situ)
- Hsp83 (Heat shock protein 83): (embryonic stage 12, RNA in situ); (embryonic stage 11, RNA in situ)
- IFT46 (Intraflagellar transport 46): (embryonic stage 12, RNA in situ); (embryonic stage 11, RNA in situ)
- insc (inscuteable): (embryonic stage 11, RNA in situ); (embryonic stage 12, RNA in situ)
- janA (janus A): (embryonic stage 11, RNA in situ); (embryonic stage 12, RNA in situ)
- kn (knot): (embryonic stage 11, RNA in situ); (embryonic stage 12, RNA in situ)
- ktub (king tubby): (embryonic stage 11, RNA in situ); (embryonic stage 12, RNA in situ)
- loco (locomotion defects): (embryonic stage 12, RNA in situ); (embryonic stage 11, RNA in situ)
- lola (longitudinals lacking): (embryonic stage 11, RNA in situ); (embryonic stage 12, RNA in situ)
- mars (mars): (embryonic stage 12, RNA in situ); (embryonic stage 11, RNA in situ)
- Mcm2 (Minichromosome maintenance 2): (embryonic stage 11, RNA in situ); (embryonic stage 12, RNA in situ)
- mira (miranda): (embryonic stage 11, RNA in situ); (embryonic stage 12, RNA in situ)
- oaf (out at first): (embryonic stage 11, RNA in situ); (embryonic stage 12, RNA in situ)
- pdm2 (POU domain protein 2): (embryonic stage 11, RNA in situ); (embryonic stage 12, RNA in situ)
- peb (pebbled): (embryonic stage 11, RNA in situ); (embryonic stage 12, RNA in situ)
- pont (pontin): (embryonic stage 11, RNA in situ); (embryonic stage 12, RNA in situ)
- Poxn (Pox neuro): (embryonic stage 12, RNA in situ); (embryonic stage 11, RNA in situ)
- pst (pastrel): (embryonic stage 12, RNA in situ); (embryonic stage 11, RNA in situ)
- repo (reversed polarity): (embryonic stage 11, RNA in situ); (embryonic stage 12, RNA in situ)
- Rfx (Rfx): (embryonic stage 12, RNA in situ); (embryonic stage 11, RNA in situ)
- sc (scute): (embryonic stage 12, RNA in situ); (embryonic stage 11, RNA in situ)
- scrt (scratch): (embryonic stage 12, RNA in situ); (embryonic stage 11, RNA in situ)
- sens (senseless): (embryonic stage 11, RNA in situ); (embryonic stage 12, RNA in situ)
- seq (sequoia): (embryonic stage 11, RNA in situ); (embryonic stage 12, RNA in situ)
- Sox15 (Sox box protein 15): (embryonic stage 12, RNA in situ); (embryonic stage 11, RNA in situ)
- stau (staufen): (embryonic stage 11, RNA in situ); (embryonic stage 12, RNA in situ)
- Su(H) (Suppressor of Hairless): (embryonic stage 11, RNA in situ); (embryonic stage 12, RNA in situ)
- sv (shaven): (embryonic stage 11, RNA in situ); (embryonic stage 12, RNA in situ)

Structure: dorsal sensory complex primordium
A(n) primordium that develops into some dorsal sensory complex proper primordium and some peripheral nervous system precursor cluster and some prothoracic gland primordium. It develops from some dorsal epidermis primordium.
Identifier: FBbt:00005553
Parent terms: is a developing embryonic structure; is a primordium; is a dorsal ectoderm derivative; part of late extended germ band embryo
